# phosphatidylserine absent from plasma membrane

Organism: Schizosaccharomyces pombe
Source: PomBase single-locus phenotype annotations

A cell phenotype observed in the vegetative growth phase of the life cycle in which the amount of phosphatidylserine measured in the plasma membrane is too low to detect.

Genes whose perturbation gives this phenotype (1):
- pps1 (CDP-diacylglycerol-serine O-phosphatidyltransferase Pps1): pps1delta (deletion, Particle size and count assay) PMID:39110593

Identifier: FYPO:0008329
Parent terms: is a decreased phospholipid level
